Set: aplasia cutis congenita
Species: Homo sapiens
Database: Harmonizome dataset HPO Gene-Disease Associations
Description: A developmental defect resulting in the congenital absence of skin in multiple or solitary non-inflammatory, well-demarcated, oval or circular ulcers with a diameter of about 1 to 2 cm. Aplasia cutis congenita most commonly occurs on the scalp, but may present in the face, trunk, or limbs. (Human Phenotype Ontology, HP_0001057)
Link: http://compbio.charite.de/hpoweb/showterm?id=HP:0001057
Set type: phenotype
Association: gene-phenotype associations by mapping disease genes to disease phenotypes
Measurement: association by data aggregation

Genes (10):
- TFAP2A (transcription factor AP-2 alpha)
- ALX4 (ALX homeobox 4)
- BMS1 (BMS1 ribosome biogenesis factor)
- MSX2 (msh homeobox 2)
- ITGB4 (integrin subunit beta 4)
- ARHGAP31 (Rho GTPase activating protein 31)
- ITGA6 (integrin subunit alpha 6)
- UBR1 (ubiquitin protein ligase E3 component n-recognin 1)
- COX7B (cytochrome c oxidase subunit 7B)
- NOTCH1 (notch receptor 1)
